GW679396X
Homo sapiens, Probes & Drugs

Targets (4):
- MAPKAPK2 (MAPK activated protein kinase 2): inhibitor; biochemical pActivity 6.03
- CAMK2B (calcium/calmodulin dependent protein kinase II beta): inhibitor; biochemical pActivity 6.2
- TGFBR1 (transforming growth factor beta receptor 1): biochemical pActivity 5.03
- MAPK14 (mitogen-activated protein kinase 14): inhibitor; biochemical pActivity 6.07
